Set: LINC02815
Species: Homo sapiens
Database: Enrichr library lncHUB lncRNA Co-Expression
Set type: genes whose expression correlates most with the named gene across public RNA-seq samples
Resource: https://amp.pharm.mssm.edu/lnchub/

Genes (100):
- ABHD14A (abhydrolase domain containing 14A)
- ADIG (adipogenin)
- ALDH9A1 (aldehyde dehydrogenase 9 family member A1)
- ARIH2OS (ARIH2 opposite strand lncRNA)
- ARMCX2 (armadillo repeat containing X-linked 2)
- BORCS7 (BLOC-1 related complex subunit 7)
- C10orf143 (chromosome 10 open reading frame 143)
- C11orf71 (chromosome 11 open reading frame 71)
- C14orf93 (chromosome 14 open reading frame 93)
- C16orf46 (chromosome 16 open reading frame 46)
- C4orf50 (chromosome 4 open reading frame 50)
- CACNA1I (calcium voltage-gated channel subunit alpha1 I)
- CCDC159 (coiled-coil domain containing 159)
- CIB4 (calcium and integrin binding family member 4)
- CNNM2 (cyclin and CBS domain divalent metal cation transport mediator 2)
- CPQ (carboxypeptidase Q)
- CTSV (cathepsin V)
- DBP (D-box binding PAR bZIP transcription factor)
- DIO1 (iodothyronine deiodinase 1)
- DNAJC30 (DnaJ heat shock protein family (Hsp40) member C30)
- DRC11 (dynein regulatory complex subunit 11)
- ECHDC2 (enoyl-CoA hydratase domain containing 2)
- ELAC1 (elaC ribonuclease Z 1)
- ENTREP1 (endosomal transmembrane epsin interactor 1)
- FAHD2A (fumarylacetoacetate hydrolase domain containing 2A)
- FHIT (fragile histidine triad diadenosine triphosphatase)
- FTCDNL1 (formiminotransferase cyclodeaminase N-terminal like)
- GAL3ST3 (galactose-3-O-sulfotransferase 3)
- GCSH (glycine cleavage system protein H)
- GRIN2C (glutamate ionotropic receptor NMDA type subunit 2C)
- GTF2IRD2 (GTF2I repeat domain containing 2)
- GTF2IRD2B (GTF2I repeat domain containing 2B)
- GUCY2F (guanylate cyclase 2F, retinal)
- HHEX (hematopoietically expressed homeobox)
- HIRA (histone cell cycle regulator)
- ID4 (inhibitor of DNA binding 4)
- IFTAP (intraflagellar transport associated protein)
- INO80B-WBP1 (INO80B-WBP1 readthrough (NMD candidate))
- INPP5J (inositol polyphosphate-5-phosphatase J)
- IPCEF1 (interaction protein for cytohesin exchange factors 1)
- ISM1 (isthmin 1)
- IVD (isovaleryl-CoA dehydrogenase)
- IYD (iodotyrosine deiodinase)
- KLHL14 (kelch like family member 14)
- LCN12 (lipocalin 12)
- LHPP (phospholysine phosphohistidine inorganic pyrophosphate phosphatase)
- LIPG (lipase G, endothelial type)
- LRRC2 (leucine rich repeat containing 2)
- MT1F (metallothionein 1F)
- MTCH1 (mitochondrial carrier 1)
- OR2T33 (olfactory receptor family 2 subfamily T member 33)
- PAX8 (paired box 8)
- PBXIP1 (PBX homeobox interacting protein 1)
- PDE8B (phosphodiesterase 8B)
- PEBP1 (phosphatidylethanolamine binding protein 1)
- PEF1 (penta-EF-hand domain containing 1)
- PEMT (phosphatidylethanolamine N-methyltransferase)
- PLPP3 (phospholipid phosphatase 3)
- POR (cytochrome p450 oxidoreductase)
- PPP5D1P (PPP5 tetratricopeptide repeat domain containing 1, pseudogene)
- PRKCQ (protein kinase C theta)
- PSMB11 (proteasome subunit beta 11)
- RAB11B (RAB11B, member RAS oncogene family)
- RAB4A (RAB4A, member RAS oncogene family)
- RHOU (ras homolog family member U)
- RILP (Rab interacting lysosomal protein)
- RSPH6A (radial spoke head 6 homolog A)
- SIRT4 (sirtuin 4)
- SKIDA1 (SKI/DACH domain containing 1)
- SLC25A29 (solute carrier family 25 member 29)
- SLC25A38 (solute carrier family 25 member 38)
- SLC25A42 (solute carrier family 25 member 42)
- SLC26A4 (solute carrier family 26 member 4)
- SLC26A7 (solute carrier family 26 member 7)
- SLC35G4 (solute carrier family 35 member G4)
- SORBS2 (sorbin and SH3 domain containing 2)
- TAAR5 (trace amine associated receptor 5)
- TBC1D17 (TBC1 domain family member 17)
- TG (thyroglobulin)
- THYN1 (thymocyte nuclear protein 1)
- TM7SF2 (transmembrane 7 superfamily member 2)
- TMEM205 (transmembrane protein 205)
- TMEM80 (transmembrane protein 80)
- TMT1A (thiol methyltransferase 1A)
- TPO (thyroid peroxidase)
- TRMT9B (tRNA methyltransferase 9B (putative))
- TSHR (thyroid stimulating hormone receptor)
- TXNL1 (thioredoxin like 1)
- USP20 (ubiquitin specific peptidase 20)
- VSTM4 (V-set and transmembrane domain containing 4)
- WBP1 (WW domain binding protein 1)
- WBP1L (WW domain binding protein 1 like)
- WDR83 (WD repeat domain 83)
- WSCD2 (WSC domain sialate O sulfotransferase 2)
- ZBED2 (zinc finger BED-type containing 2)
- ZMYND12 (zinc finger MYND-type containing 12)
- ZNF563 (zinc finger protein 563)
- ZNF582 (zinc finger protein 582)
- ZNF804B (zinc finger protein 804B)
- ZNF837 (zinc finger protein 837)
